# autosomal recessive congenital ichthyosis 4A

Organism: Rattus norvegicus
Source: Rat Genome Database disease ontology annotations
Evidence codes: ISO sequence orthology

An autosomal recessive congenital ichthyosis characterized by generalized ichthyosis and ectropion that has material basis in homozygous or compound heterozygous mutation in the ABCA12 gene on chromosome 2q35.

Genes annotated directly (1):
- Abca12 (ATP binding cassette subfamily A member 12): ISO from CTD; ISO from OMIM; ISO from ClinVar PMID:12915478

Identifier: DOID:0060712
Synonyms: ARCI4A; Ichthyosis congenita 2B; ichthyosis congenita IIB; ICR2B; lamellar ichthyosis 2; lamellar ichthyosis, type 2
Parent terms: is a autosomal recessive congenital ichthyosis
